M13.11
Homo sapiens, BloodGen3 blood transcription modules

Module aggregate: A26
Method: co-expression across 16 blood transcriptome conditions

Genes (78):
- ABITRAM (actin binding transcription modulator)
- ACTG1 (actin gamma 1)
- ADIPOR2 (adiponectin receptor 2)
- ALDH9A1 (aldehyde dehydrogenase 9 family member A1)
- ARF4 (ARF GTPase 4)
- ATP6AP2 (ATPase H+ transporting accessory protein 2)
- ATP6V1E1 (ATPase H+ transporting V1 subunit E1)
- ATP6V1F (ATPase H+ transporting V1 subunit F)
- CALM2 (calmodulin 2)
- CAMLG (calcium modulating ligand)
- CD2BP2 (CD2 cytoplasmic tail binding protein 2)
- CDC26 (cell division cycle 26)
- CLTB (clathrin light chain B)
- COMMD5 (COMM domain containing 5)
- COPA (coat protein complex I subunit alpha)
- DCTN2 (dynactin subunit 2)
- DDA1 (DET1 and DDB1 associated 1)
- DERA (deoxyribose-phosphate aldolase)
- DNASE2 (deoxyribonuclease 2, lysosomal)
- DUSP22 (dual specificity phosphatase 22)
- DUSP23 (dual specificity phosphatase 23)
- ELMO2 (engulfment and cell motility 2)
- EMC7 (ER membrane protein complex subunit 7)
- FADD (Fas associated via death domain)
- GLTP (glycolipid transfer protein)
- GMFB (glia maturation factor beta)
- GOLGA7 (golgin A7)
- GSTO1 (glutathione S-transferase omega 1)
- GTF2B (general transcription factor IIB)
- H2AZ1 (H2A.Z variant histone 1)
- HCP5 (HLA complex P5)
- HEXB (hexosaminidase subunit beta)
- LOC645317
- LOC729466
- LOC729776
- LSM10 (LSM10, U7 small nuclear RNA associated)
- MAPRE1 (microtubule associated protein RP/EB family member 1)
- MED28 (mediator complex subunit 28)
- MRLC2
- MTCH1 (mitochondrial carrier 1)
- NAA10 (N-alpha-acetyltransferase 10, NatA catalytic subunit)
- NEDD8 (NEDD8 ubiquitin like modifier)
- NIPA2 (NIPA magnesium transporter 2)
- NPC2 (NPC intracellular cholesterol transporter 2)
- NSF (N-ethylmaleimide sensitive factor, vesicle fusing ATPase)
- PDCD6 (programmed cell death 6)
- PEF1 (penta-EF-hand domain containing 1)
- PHF13 (PHD finger protein 13)
- PPP2CA (protein phosphatase 2 catalytic subunit alpha)
- PPP2R2D (protein phosphatase 2 regulatory subunit Bdelta)
- PPP6C (protein phosphatase 6 catalytic subunit)
- PSMC1 (proteasome 26S subunit, ATPase 1)
- RAB10 (RAB10, member RAS oncogene family)
- RAB9A (RAB9A, member RAS oncogene family)
- RFXANK (regulatory factor X associated ankyrin containing protein)
- RNF181 (ring finger protein 181)
- RNF7 (ring finger protein 7)
- RRAGA (Ras related GTP binding A)
- SDHB (succinate dehydrogenase complex iron sulfur subunit B)
- SEC11A (SEC11 homolog A, signal peptidase complex subunit)
- SELENOT (selenoprotein T)
- SKP1 (S-phase kinase associated protein 1)
- SLC35A2 (solute carrier family 35 member A2)
- SMUG1 (single-strand-selective monofunctional uracil-DNA glycosylase 1)
- SPTSSA (serine palmitoyltransferase small subunit A)
- SRSF9 (serine and arginine rich splicing factor 9)
- SUCLG1 (succinate-CoA ligase GDP/ADP-forming subunit alpha)
- TBCC (tubulin folding cofactor C)
- THAP1 (THAP domain containing 1)
- TM2D3 (TM2 domain containing 3)
- TMBIM4 (transmembrane BAX inhibitor motif containing 4)
- TMEM216 (transmembrane protein 216)
- TMEM59 (transmembrane protein 59)
- TRMO (tRNA methyltransferase O)
- TUBA1B (tubulin alpha 1b)
- UNC50 (unc-50 inner nuclear membrane RNA binding protein)
- VDAC3 (voltage dependent anion channel 3)
- WDR20 (WD repeat domain 20)
